HS 936.T
Homo sapiens, Harmonizome dataset Klijn et al., Nat. Biotechnol., 2015 Cell Line Gene Mutation Profiles

Set type: cell line
Association: gene-cell line associations by mutation of gene in cell line
Measurement: single nucleotide polymorphism by microarray

Genes (160):
PARP8, MPI, PFN2, SIKE1, DHX34, NKAIN4, ZHX1, CD2AP, NSUN2, PEX6, UBE3A, SLX4, TSPAN31, EIF1AD, SYNE3, IARS2, MAP2K1, MON1A, KANSL2, ARSD, FAM171B, TRPM1, KNTC1, SEC23IP, ROBO2,
KIF24, PCF11, ARHGAP31, ZNF770, CCDC102A, KITLG, TENM3, SAMD9, ICE1, KANSL1, CHPF2, MMP17, OCEL1, FBLN5, RIOK1, DYNC2H1, INTS2, NUP62, BIRC6, SLC41A1, ZFYVE16, GDI2, PRRC1, WDR46, ATL3,
CEP131, HMCN1, HNRNPA3, BLTP1, GGT7, LOC283710, HGSNAT, PAM, LIMK2, UTP15, GPBP1, RANBP6, TNRC6C, LRP2, NRAS, GCFC2, SRRD, DAP3, RAD9B, PMPCA, EPB41, IQSEC1, SUSD6, LRP1, DOCK4,
HYOU1, CTNNAL1, LXN, ARID1B, LRP3, HSD17B1, ZBTB8A, MRPS30, SCAP, ZZEF1, RRP9, ILF3, FRA10AC1, CEP295, SLC20A2, KMT2C, COPRS, SART3, ADAM11, EPAS1, NEURL1B, RYK, DCLRE1B, NRG3, AP3B1,
PUS7L, RBM6, IQSEC2, FMN1, BMS1, SPIDR, TMEM39B, ESS2, NFX1, TET2, DEPDC1B, TCF25, ABCD4, PRKD1, NCKAP5L, ZDHHC11, LSG1, CCNJL, CEP170, CDKN2A, PDE5A, RAB3A, FRYL, NUDT7, TYK2,
ZMYM5, TRAF4, FAM135A, CFAP298, C1orf226, EML1, MACROH2A1, AGAP3, CHD4, MTHFD1, PARD3B, GAK, JAK2, POLE, TNFRSF14, KCTD17, KIAA0753, IMPACT, SUPT5H, RESF1, FANCE, ZNF282, MPLKIP, BRAF, BFSP1,
LRPPRC, ZCCHC4, TULP4, GPNMB, TSEN34, DOT1L, TARS1, SEH1L, PHLDA2, SCAPER
